AT4G32800 binding targets
Arabidopsis thaliana, Plant Cistrome DAP-seq (O'Malley et al. 2016)

Family: AP2EREBP
Product: Integrase-type DNA-binding superfamily protein
GEO sample: GSM1925049
Assay: DAP-seq on PCR-amplified, unmethylated leaf genomic DNA
Peaks: 2129
Target rule: peak summit from 1,000 bp upstream to 200 bp downstream of the gene start

Genes with a peak near their start (733):
AT3G43220, AT4G14320, ATX1, AT3G03580, AT1G03020, AT2G44060, AT3G29240, RAP2.10, U2.2, AT3G01930, COR15A, ZWI, AT2G04280, COB, TRM4, ENODL14, AT1G29540, DEAR3, AT3G13840, AT4G10270, LHCB6, AT2G23840, APG8A, AT3G01325, AT1G68270,
AT1G52100, AT1G74370, RBL3, AT2G22070, ASHR2, AT2G07687, AXS2, AT1G76020, PAP9, AT3G59052, AT4G08555, AT1G49200, AT5G13260, AT4G13110, PRA1.G1, AT2G17630, AT5G08390, AT3G01810, AT2G34300, LBA1, NRAMP2, AIG2L, AT2G13960, RAP2.6, AT5G58530,
AT5G56140, AT3G43280, AT5G13030, AT5G20225, MIR398a, AT3G25840, AT3G49970, AT5G66060, WIH1, AT1G76185, HMT-1, iqd2, AT2G22900, SLK1, AT4G34480, AT3G17720, AT4G24170, TPR3, AT5G42895, AT3G10440, PME38, AT2G38365, CEL5, AT5G10340, AT5G65860,
PAPS3, HPR3, AT3G17920, cycp3;1, AT3G26930, DDB2, AT1G04684, AT3G45965, ckl4, AT1G55365, AT3G55680, MES6, AT2G40233, PIP1;4, AT5G13830, AT5G55400, AT5G15581, AT5G55410, AT4G01410, AT4G30097, ADT1, PRA1.B1, AT5G55855, AT1G07728, AAR3,
EXPA12, ESE2, AT2G39360, AT1G55630, NP3, AT1G05860, RAD9, UBP25, AT2G46120, AT5G63690, RHM1, AT1G68820, AT1G14680, AT2G21180, AT1G27120, RWA2, AT1G63830, ACO1, AT5G35870, AT3G50650, AT1G78070, AT1G08870, ROF1, ABCI21, OPR1,
AT5G58100, AT3G19560, PPa4, AT4G38401, AT1G78560, AT4G17718, NF-YB3, AT5G39365, AT5G25850, AT2G46520, AT5G61290, XTH20, XXT5, AT4G04990, ST2A, GSTU6, AT4G13615, AT2G43580, EMB3135, AT3G02740, CYP71B10, AT2G37200, CYP706A1, AT3G19370, EMB175,
AT2G41800, BETA-VPE, AT2G20780, ATK2, CSI1, MIS12, AT1G25400, BCA5, AT3G03890, BT3, AT5G48020, AT5G14370, emb2742, ALMT9, PHS1, AT5G39410, BGLU8, AT4G01400, GUS2, AT3G13310, AT3G13175, AT5G46874, ATHXK4, EDA30, AT5G17570,
AT4G36840, AT3G24840, ABR1, AT5G49280, AT1G23560, AT1G01471, LCR58, AT5G49110, POLA3, AT2G20784, AT4G14530, AT4G12735, AT4G17180, PME3, AKRP, AGL71, AT4G02310, AT3G17640, AT3G56120, MHX, PTAC5, AT1G54520, AT5G11230, AT1G08005, GALS1,
ATG8E, MCCA, AT4G38260, AT2G30680, AT4G16490, AT3G04040, PERK7, XTH6, TRZ1, AT5G55508, COX17, GAUT15, AT5G40540, XIB, AT4G27560, AT1G45688, GalAK, AT2G38870, AT4G34415, RHA1, GH9A1, AT1G29470, AT2G05995, AT4G31441, AGF1,
AT1G11850, GATA11, AT2G05590, AT1G63820, SUT2, AT1G71760, VAB1, AT2G33705, AT3G19990, AT3G55290, AT4G20210, AT5G02960, XTH8, MYB112, AT5G35960, AT1G64490, TRXF1, AT4G29630, SNRK2.5, MTHFR2, RKP, AT4G38405, PERK4, bHLH093, AT1G22065,
FUT8, AT1G06640, AT1G80130, AGP18, AT4G20220, BSK9, ABCG5, AT5G61050, AT4G12240, AT3G06035, PDC3, DIC3, AT4G16980, RIBA2, AT4G02420, AT2G27360, AT2G01023, LOX5, AT1G77880, AT4G30780, RLK, AT4G39810, AT2G24560, AT2G22280, AT1G49390,
KEA4, AT1G06148, AT5G59020, AT1G32928, TAR1, RLK902, AT4G31830, AT3G26470, AT5G39370, AT2G16750, AT2G19630, AT5G18850, AP4.3A, UDG4, CCD7, AT5G64320, AT1G10090, MORF1, AT2G14045, AT4G21740, SPPL5, AT5G03030, AT3G60897, AT5G58000, AT4G08330,
BGLU3, AT1G76740, UVI4, NEK3, AT4G24790, GH9B7, GH9B18, AT4G09560, ERD1, CYP81F2, GCL1, AT4G39838, ERD10, AT5G41450, EML3, GolS3, AT1G76380, RABH1d, AT1G19960, AT1G25320, CYP71B31, ACD1-LIKE, AT4G35030, AT1G49280, AT2G08986,
AT1G11640, POM1, RSZ22, AT3G57540, AT3G23300, AT2G31220, CLE14, AT3G05510, AT1G31240, AT1G28685, AT3G26590, AT5G54970, ERF11, CESA1, AT4G38410, AT4G20840, AT2G42320, MSR2, AT3G30460, HGPT, AT3G27120, TOR, PDIL1-5, AT1G79030, AT3G09550,
GRP20, AT5G34780, EDA3, AT4G17260, AT5G10130, AT2G25697, AT1G55950, CLE16, AT4G16970, AT3G18880, MIR172b, MTO3, AT1G03022, EXLA2, TLP-3, TBL41, KEA2, SCP2, PRA1.B2, AT2G27630, AT3G50682, sks15, ATCHR12, BAM6, BGAL3,
MCM4, AT1G73750, AT2G25130, AT4G33945, CAK4, LRS1, AT1G26100, P5CS2, CLE43, AT2G36130, RAS1, AT2G15345, MPK19, AT5G15750, AT3G62620, AT3G14890, AT4G35025, AT1G11560, AT1G02330, AT3G18870, AT2G40600, AT2G40200, MCT2, HTB2, NRS/ER,
AT3G58820, AT4G34412, AT2G45161, PAO3, CYP96A5, PDF1.5, MYB25, AT4G30100, AT2G33051, WIP3, DPA4, WRKY8, AT5G38730, AT5G63410, AT2G31218, SUS2, NEK1, CDT1, SERAT1;1, AT2G22795, AT4G05340, AT2G01680, AT3G15480, AT5G61412, AT3G15240,
ABCB1, AT2G21187, ROC3, TBL23, AT2G02780, AT2G38630, HAL3A, AT3G26950, BSK7, AT3G27600, CESA2, FBW2, AT4G29400, CYP71A19, PI4K GAMMA 1, AT2G25530, AT3G43290, AT4G00160, BSK10, AT4G39170, MUR3, AT1G16520, RHS12, RCAR1, XT2,
AT5G02450, AT2G40280, ACBP4, AT4G34960, AT1G08165, AT1G68470, PGPS2, AT1G77780, AT4G10130, AT2G21080, LIP1, AT3G55840, PTAC3, NDF5, AT5G11416, emb1129, AT1G13608, AT5G22490, MSR1, AT1G04910, AT2G42550, AT3G52285, SPA2, AT5G41950, OEP16-1,
LTI78, AT3G57780, EMB2730, AT3G60410, AT5G18260, AT1G72170, NCRK, XBAT33, PDF2.1, G6PD5, AT4G29440, GIP1, AT4G33060, AT3G48600, AT1G24600, AT4G36510, AT5G06440, SRF8, AT2G06420, GH9B5, TBL2, AT1G27210, ADK1, AT2G24780, AT2G16586,
PIA1, AT2G31005, AT4G12731, COL3, AT1G51410, AT3G17430, AT2G42270, FLA15, AT3G06778, AT5G01970, AT2G42520, TAF12, ABCB16, AT2G42170, AT3G09540, J3, AT1G08890, AT1G11785, AT5G04267, FU, AT3G01572, AT1G15825, ADS2, AT3G10439, IQD3,
SBP3, AT5G01740, AT5G16200, AT1G68568, AT3G48450, AT5G40310, SUVR4, AT3G02250, CRK32, AT1G33265, AT3G09310, EXPB3, PUB43, HSFA1D, CDI, PLP3a, AT4G07950, AT1G30800, AFH1, PERK10, AT2G32070, AT1G69080, CEV1, AT3G53294, SPL1,
ATPUP13, QUL1, AT1G80060, AT1G04200, AT5G26740, AT2G05260, BUBR1, AT5G49370, AT4G12650, AT5G01670, HVA22E, AT4G07965, AT1G36150, AT2G45460, MEI1, AT1G14590, PTR1, AT4G19410, NDL2, Nek7, MAPKKK18, AT1G26650, CDC48C, AT4G12890, RPE,
ABCB9, AT3G18282, OTLD1, AT1G21790, MPK20, LGT9, AT4G20030, AT3G17400, AT1G15830, RAB1C, OVA5, XTH31, NRP1, AT3G49230, AT5G20160, AT3G10810, BRCC36A, AT5G39940, AT3G57470, AT1G26640, AT3G20390, CNGC15, AT4G34090, FRI, AT2G11462,
AT4G27720, AT4G03610, AT2G33550, AT1G16680, CK1, AT3G06770, AT1G29720, AT5G05180, AT1G78040, AT3G11591, NKS1, AT4G34272, AT3G13910, AT5G16210, APK2B, AT4G21580, AT2G36695, CCP2, NG1, AT1G54890, AT1G13930, AT5G50423, CAT5, AT5G55505, SKS6,
EXLA3, AT5G46600, AT4G31030, AT4G23520, RNS1, AT2G46535, CAM4, AGL14, sks5, FLA16, AT5G61890, NAC027, AT5G04170, AT3G09980, LUP1, ERD3, MTO1, AT5G23430, AT1G32337, AT5G58005, AT3G24530, AT3G42150, AT5G03810, ENODL19, RTNLB13,
SPL12, AT2G20635, KCO3, AT1G12380, cPT4, SHN2, AT4G14330, AT3G42148, AT5G07570, AT3G13500, AT5G23360, GLCAK, AT4G14290, HVA22D, LBD9, MORF3, AGP17, AT4G29390, AT1G16840, MRPL11, AT1G20132, UBL5, CER9, CcdA, AT3G50925,
AT5G49138, AT5G38314, AT4G13590, RAD23A, AT3G04270, COR47, AT5G34829, AT5G28442, AT4G18030, LEA14, AT1G29530, P58IPK, AT4G31760, AT4G38810, AT5G38720, OPT4, OEP7, AT2G34970, AT4G23030, AT1G01230, AT5G50020, PYL7, OPT8, AT1G55625, LTI30,
AT4G02655, PRA1.B4, GIK, AT4G17540, AT2G33690, AT3G50651, AT5G23950, AT4G10140, AT1G11550, AT4G11876, GAUT1, AT5G43410, GH9B8, AT5G17830, SCAMP2, FLA13, AT3G48460, AT3G25060, TEX1, ROPGEF11, GOS12, AT5G43520, AT2G24615, AT1G31150, LAF1,
AT4G12290, AT4G14300, AT1G78760, AT2G47610, ABCI16, AT4G19890, AT4G25660, CLC-D
